Gene set: Influenza A virus (A/Shanghai/02/2013(H7N9)) polymerase PB2 (gene: PB2)
Species: Homo sapiens
Database: Enrichr library Virus-Host PPI P-HIPSTer 2020
Set type: human proteins that interact, or are predicted to interact, with a virus or viral protein
Resource: http://phipster.org/

Genes (16):
- CDK2 (cyclin dependent kinase 2)
- CSNK2A1 (casein kinase 2 alpha 1)
- CTNNB1 (catenin beta 1)
- GRB2 (growth factor receptor bound protein 2)
- GSK3B (glycogen synthase kinase 3 beta)
- ITGA4 (integrin subunit alpha 4)
- KPNA1 (karyopherin subunit alpha 1)
- KPNA4 (karyopherin subunit alpha 4)
- KPNA6 (karyopherin subunit alpha 6)
- TRIB3 (tribbles pseudokinase 3)
- YWHAB (tyrosine 3-monooxygenase/tryptophan 5-monooxygenase activation protein beta)
- YWHAE (tyrosine 3-monooxygenase/tryptophan 5-monooxygenase activation protein epsilon)
- YWHAG (tyrosine 3-monooxygenase/tryptophan 5-monooxygenase activation protein gamma)
- YWHAH (tyrosine 3-monooxygenase/tryptophan 5-monooxygenase activation protein eta)
- YWHAQ (tyrosine 3-monooxygenase/tryptophan 5-monooxygenase activation protein theta)
- YWHAZ (tyrosine 3-monooxygenase/tryptophan 5-monooxygenase activation protein zeta)
